# Vaccinia virus Ankara 67.9k ankyrin repeat protein

Organism: Homo sapiens
Source: Enrichr library Virus-Host PPI P-HIPSTer 2020
Set type: human proteins that interact, or are predicted to interact, with a virus or viral protein
Resource: http://phipster.org/

Genes (372):
ANKRD46, PRKACA, TSSK4, CASKIN2, ANKRD33B, ANKRD30A, ANKRD65, ANKRD34C, ANKRD18A, ANKRD40, ASB9, ANKRD31, MAPK7, NOTCH2, ASB6, MAPK1, ANKRD52, ANKRD53, ANKRD30B, TRPV2, RELB, ACAP3, YWHAH, ANKS3, POTEJ,
NOTCH4, ANKIB1, ANKRD23, TRPA1, KRIT1, ANKRD45, RPS3, EZR, CDKN2C, PPP1R16B, GLS, PDPK2P, YWHAE, ANKRD26P1, NFKB2, TUBB2A, CHUK, ANKRD50, ANKRD26, NUDT12, CDK1, CASP14, ANKRD29, EHMT1, INVS,
POTEH, ESPN, FEM1C, ASB11, PRKCI, NFKBIB, PSMD4, ASAP2, ANKRD9, ANKRD12, AGAP4, TUBB4B, ASZ1, EGFR, ANKRD28, Q5T2P9, ABTB3, OXSR1, NOTCH3, SPIC, ASPG, ASB7, AGAP11, ANKRD27, RNASEL,
ASB12, ANKRD39, PRICKLE1, CTNNB1, ASB3, PLA2G6, AGAP3, ANKAR, TUBA8, REL, ANKHD1, USH1G, TANC2, TUBB, MIB2, PAK1, DGKI, BCL3, DAPK1, ANKRD22, RAD23B, GRK1, ANKRD42, ANKRD13B, KDM1A,
ILK, CDKN2B, RAI14, BRCA1, SHANK3, MAP3K4, FEM1A, ANKRD33, POTEM, TUBB6, ANKDD1B, EP300, CLPB, ANKEF1, TRPV1, VCAM1, TUBA1B, AURKA, SNCAIP, ANKRD61, GRB2, CASP9, TRPC5, GRK5, TUBB2B,
ANKRD55, ANKRD44, BCOR, CDKL3, ERBB3, ACAP2, ANKRD16, ANKS4B, CDKN2D, AKT3, TUBA1A, NEK3, ASAP3, ANKRD66, KANK4, DZANK1, NFKBIA, CASP3, CCDC144BP, CDK2, GABPA, ELK3, POTEF, ANKRD34B, ANKRD13A,
GIT2, ESPNL, YWHAQ, ANKRD6, OSBPL1A, TANC1, MARK3, TRPV6, CDK6, TUBA3E, CTTNBP2, YWHAG, TRPV5, TP73, CDKL1, ANKRD7, Q5SRD3, ANKRD20A2P, ANKRD20A1, POTEG, ASB13, NFKBIZ, PPP1R13L, NFKBIE, GABPB1,
CSNK2A1, UBD, SOWAHD, ANKRD20A4P, PPP1R13B, BAG3, ATM, POTEB2, PPP1R12C, MTPN, ANK2, ANKRD2, RFXANK, MYO16, ANKRD36C, PPP2CA, PLK2, ANKRD54, HSPA4, TRPC4, RBPJ, UBC, POTEC, IBTK, ANKRD17,
ANKFY1, ANKRD10, BARD1, ASB16, ASB1, NOTCH1, PSMC1, A8MYG8, SOWAHB, DGKZ, PAK3, STK25, TUBA4B, MAST1, ASB4, GLS2, ANK3, TRANK1, STAT3, ANKRD62, PRKCQ, GABPB2, ANKRA2, SLF1, FANK1,
ABTB2, ANKLE2, MPHOSPH8, CSNK1A1, CCDC144CP, PRICKLE2, OSTF1, CDKN2A, POTEB, ANKRD34A, PSMD10, KANK1, PRKCA, FN1, POTED, ANKLE1, BANK1, TUBA3C, TNKS, PPP1R12B, ANKRD1, TRIM28, PLK1, NFKBID, AGAP2,
BCORL1, RPS6KB1, GRK2, A8MQB9, ANKRD35, PRKCD, ANK1, PPP1R27, ZDHHC17, ESR1, STAT1, GSK3B, YWHAB, TNKS2, CLIP3, MAPK8, SRC, POTEA, RIPK4, ASAP1, UACA, NLK, CASP5, ANKRD36B, NFKB1,
CASKIN1, LRRK1, POTEI, HECTD1, APP, MELK, FEM1B, ANKRD20A3P, RELA, AGAP7P, ASB10, ANKRD63, ANKRD19P, TAP2, HACE1, CASP4, RAG1, LIMS2, ZDHHC13, IKBKB, ANKRD20A8P, ANKRD11, CILK1, ASB15, TEX14,
ERBB4, ANKS1B, AGAP5, ERBB2, CLIP4, ANKZF1, TP53, ASB18, CASP7, TRPC6, TUBB8, KANK3, ANKRD24, ASB2, ANKS6, YWHAZ, ANKK1, ANKMY1, CASP2, ACAP1, ANKRD60, PPP1R12A, KIDINS220, PPP1CA, ASB8,
ANKRD49, EHMT2, CAMTA1, ACBD6, TUBA1C, MAPK3, ASB5, CASP10, OTC, NRARP, ABTB1, ANKRD18B, AGAP6, PPP1CC, PHKG2, ASB14, TONSL, ANKFN1, CDK4, ANKMY2, KANK2, ANKRD36, GPANK1, ANKRD20A5P, TUBB4A,
TRPC1, SQSTM1, PRKAA1, AGAP1, ANKRD37, ANKRD13C, MAPK14, TNNI3K, NFKBIL1, ANKDD1A, POTEE, ANKS1A, MINK1, MIB1, CASP8, SOWAHC, RAB23, PPP1R16A, ANKRD30BL, CAMTA2, CDK20, SHANK1
